Organism: Mus musculus
Source: miEAA, miRWalk Organs mature

microRNAs (3):
- mmu-miR-33-5p
- mmu-miR-155-5p
- mmu-miR-122-5p

microRNA set: Plasma
